Phenotype: normal level of iron assimilation gene mRNA during vegetative growth
Species: Schizosaccharomyces pombe
Database: PomBase single-locus phenotype annotations
Description: A cell phenotype observed in the vegetative growth phase of the life cycle in which the amount of one or more iron assimilation RNAs measured in a cell is normal (i.e. indistinguishable from wild type). Iron assimilation RNAs are transcribed from genes whose products are involved in any process in which iron is solubilized and transported into a cell.
Identifier: FYPO:0005655
Synonyms: normal level of iron assimilation gene RNA during vegetative growth; normal level of iron assimilation gene transcripts during vegetative growth
Parent terms: is a normal RNA level during vegetative growth

Genes whose perturbation gives this phenotype (1):
- grx4 (CIA machinery monothiol glutaredoxin Grx4): grx4-C35S (amino_acid_mutation, Not assayed or wild type, transcript expression level) PMID:25806539
